mitochondrial complex V (ATP synthase) deficiency nuclear type 4A
Rattus norvegicus, Rat Genome Database disease ontology annotations

A mitochondrial complex V (ATP synthase) deficiency nuclear type 4 characterized by infantile onset of poor feeding and failure to thrive that may resolve spontaneously or progress to include developmental delay with impaired intellectual development and movement abnormalities that has material basis in autosomal dominant inheritance.

Identifier: DOID:0070461
Synonyms: MC5DN4A
Parent terms: is a autosomal dominant disease; is a mitochondrial complex V (ATP synthase) deficiency nuclear type 4
Evidence codes: ISO sequence orthology

Genes annotated directly (1):
- Atp5f1a (ATP synthase F1 subunit alpha): ISO from OMIM; ISO from ClinVar PMID:23599390
